congenital hereditary endothelial dystrophy of cornea
Mus musculus, Alliance of Genome Resources disease annotations

A corneal endothelial dystrophy that has material basis in homozygous or compound heterozygous mutation in the SLC4A11 gene, which encodes a sodium borate cotransporter, on chromosome 20p13 and is characterized by thickening and opacification of the cornea, altered morphology of the endothelium, and secretion of an abnormal collagenous layer at the Descemet membrane.

Identifier: DOID:0060649
Synonyms: CHED; CHED2; congenital hereditary endothelial dystrophy of the cornea; corneal dystrophy, congenital hereditary endothelial; corneal endothelial dystrophy 2; corneal endothelial dystrophy 2, autosomal recessive
Parent terms: is a autosomal recessive disease; is a corneal endothelial dystrophy; is a physical disorder
Evidence codes: IEA electronic annotation; TAS traceable author statement

Associated genes (1):
- Slc4a11 (solute carrier family 4, sodium bicarbonate transporter-like, member 11): implicated, TAS (Slc4a11<tm1.1Ozg>) PMID:23942972 | implicated via orthology, IEA based on SLC4A11 (Hsa)
